# S-adenosyl-L-methionine binding

Organism: Schizosaccharomyces pombe
Source: Gene Ontology annotations
Aspect: molecular function
Evidence codes: IEA electronic annotation; ISS sequence or structural similarity

Binding to S-adenosyl-L-methionine.

Genes annotated directly (2):
- trm7 (tRNA 2'-O-ribose methyltransferase): enables, ISS
- tsr3 (SSU-rRNA maturation protein Tsr3): enables, IEA

Identifier: GO:1904047
Parent terms: is a cation binding; is a sulfur compound binding
